GO term: amyloid-beta formation
Species: Caenorhabditis elegans
Database: Gene Ontology annotations
Description: The generation of amyloid-beta by cleavage of the amyloid precursor protein (APP).
Identifier: GO:0034205
Synonyms: beta-amyloid formation; beta-amyloid polypeptide formation from amyloid precursor protein; beta-amyloid polypeptide formation from APP
Parent terms: is a amyloid precursor protein catabolic process; is a amyloid-beta metabolic process
Aspect: biological process
Evidence codes: IBA biological aspect of ancestor

Genes annotated directly: involved in, IBA (4):
- aph-1 (Gamma-secretase subunit aph-1)
- hop-1 (Presenilin hop-1)
- sel-12 (Presenilin sel-12)
- spe-4 (Presenilin spe-4)
